hyperinsulinemic hypoglycemia, familial, 4
Homo sapiens, GenCC gene-disease validity submissions

Identifier: MONDO:0012382

Genes (1):
- HADH (hydroxyacyl-CoA dehydrogenase): strong (autosomal recessive, Labcorp Genetics (formerly Invitae)) PMID:8825408 PMID:26316438; strong (autosomal recessive, PanelApp Australia)
